Organism: Homo sapiens
Source: Harmonizome dataset TISSUES Text-mining Tissue Protein Expression Evidence Scores
Set type: tissue
Association: protein-tissue associations from automated text-mining of biomedical literature
Measurement: association by text-mining

Genes (1065):
ALB, VEGFA, HBA1, HBA2, FGF2, ACE, INS, VWF, NOS3, MB, ANGPT1, CD34, FLT1, F8, FN1, KDR, NPPA, F2, TF, ALPP, ALPL, ALPG, ICAM1, ANGPT2, FTH1,
CD79A, CDH5, FTL, SCX, KNG1, TARBP2, LYZ, ABCB1, CS, AQP1, AKT1, REN, HIF1A, MMP2, GPIHBP1, PLG, TNF, LPL, VEGFC, VCAM1, EDN1, FGF1, TGFB1, COL18A1, TRIM37,
SLC2A1, OCLN, MLX, THBS1, MMP9, NPHS1, SELE, KRIT1, DNAH8, MYSM1, SOD2, SELP, APOE, ESAM, SERPINC1, F3, RARA, TSPO, CD68, MPO, AKR1B1, SMPD1, POP4, THBD, CXCL12,
CSN1S1, CSN2, LYVE1, HK1, AQP4, CD44, TFRC, PGF, CCM2, EPHB4, IGF1, EDNRA, FGD1, NPS, LALBA, PNMA2, EFNB2, LMBRD1, PDGFB, SEBOX, CAT, CRP, NPHS2, CLDN5, TIE1,
PRB3, PLAU, IL1B, TAC1, NT5E, TJP1, PDPN, FLT4, CSAD, NID1, ABCG2, LPA, KRT75, IL6, HBB, PLAT, DPP4, RRBP1, FTSJ1, AVP, RNASEH2A, DECR1, CDIPT, PROM1, CCL2,
SCN2A, PCNA, NRP1, THY1, MMD, CAV1, ACP3, MCAM, COL4A3, GML, MGAM, HBD, GCG, PDCD10, HMOX1, SARNP, VEGFB, ACVRL1, CA2, WT1, CASP3, TIMP1, GLB1, LAMB2, HBE1,
SELL, PGC, LRP2, SERPINE1, APOB, RICTOR, B2M, GFAP, HRAS, DLL4, NPPB, GFER, CXCL8, RASA1, ATR, CD36, LTF, AQP5, ACHE, ADM, PROX1, ENG, TIMP2, SDC2, AMELY,
PTP4A1, TP53, LDLR, PDGFRB, AMELX, F5, ANG, NES, TAP1, ITGAM, ANTXR1, NPR1, SLC35G5, SDS, CA1, GUSB, CALCA, BCHE, NRAS, POMC, KRAS, DNTT, ETNK1, SLC22A8, GUCY2C,
SERPINA4, ANXA7, IL2, SCARB1, PLA2G1B, SRC, ABCC1, IRX2-DT, SST, NOTCH4, ELANE, ITGA2, HGF, NPY, NAP1L2, PEPD, AMER1, PFKM, PTGDS, SCARB2, PTH, KLK1, EPO, AQP3, TNC,
FGA, COX5A, FGFR1, GJA1, CD4, NOTCH1, IGFBP3, MMP1, CTSC, CD2AP, GOT2, EPOR, SYNPO, CCN2, PTGS2, ITGAL, OR51B5, F12, DMD, SPP1, ABCC3, C3, HPSE, MMP14, ERBB2,
C5AR1, INSR, PF4, APP, GNRH1, CFP, CD59, ICA1, ENO2, MPV17, EGFR, MTOR, FBXL20, SLC1A5, SERPINA5, AGGF1, ACTG1, EDA, APOA1, DLL1, NTS, PPARG, NUTF2, MELTF, FCGRT,
RGS5, STAMBP, HPR, ACTB, EDN3, MYH6, RDH11, HP, HDX, BAX, TNNI3, ZFPM1, AMOT, RAC3, TERF2, G6PD, RAC1, LCA10, LEP, SLCO1C1, HAS1, ZNF347, PRTN3, GLA, AGER,
ICAM2, NDP, ABCC4, GOT1, CFH, MBTPS1, ANTXR2, BEND3, KPLCE, VCP, FZD4, NOTCH3, TTR, ENPEP, HLA-C, IL1A, EPC2, JAG1, CR1, VEGFD, TIMP3, NPM1, EFS, GAPDH, ACTN4,
MMP12, GPX1, FBL, SERPINA6, EFNB1, CA4, GLS2, MMUT, TMSB4X, AQP7, NGF, STX8, CBS, LRP5, CYGB, F9, MSH2, MLH1, CD151, TKFC, SERPINB8, ITGA4, TP53INP1, S100A9, TNNT2,
CSN3, PLA2R1, HOPX, CMC1, CPB1, VMAC, PYGB, THBS2, PYGL, GPX5, TH, KIRREL1, CSF2, TM2D2, GPX4, PYGM, NOX4, MTHFR, SERPING1, MAPK3, CXCR2, PDYN, LAP3, EDNRB, MIF,
FBLL1, ACKR1, PDGFRA, ATP6V0A2, TAS2R8, NOS1, MARCHF7, SLC25A3, DCN, CRIM1, PLGLA, STAT3, IGFBP1, SERPINF2, TGM4, PLVAP, JAK2, ITGB1BP1, TYMP, CA5A, SMAD2, LAMA5, HSPA4, HVCN1, ANPEP,
FLT3, HCFC2, ITGA2B, ITGB3, IRF6, TAF8, BORA, ABCC8, HADH, CST3, CYP4V2, MPIG6B, SPARC, NAA15, LDHA, LGALS1, MCM8, PIK3C2A, CXCL1, GGT1, ADAMTS13, MGAT4C, CD55, LRRC4C, REL,
CYP2D7, LCAT, APCS, VIP, FOXC2, MME, ESR1, PPP1R12A, ADO, CABIN1, IAPP, BRCA1, CRYBB2, ITGB1, CYP2D6, CCND1, MOCS2, DCPS, CXCR4, JUN, TUBE1, AGTR1, FMR1, SLC7A5, HLA-B,
RNASE1, TG, IVL, PPY, MMP19, CDKN2A, PROK1, CA9, CYP2C19, MET, CRYGN, ZFAT, CYP2J2, PTGIR, EGFL7, COLQ, BRD4, TFPI, FGFR2, DAG1, ACKR5, COL4A4, VEZF1, GOLGA1, AGT,
TMIGD2, HSPD1, TRPM4, PRL, LRBA, PDXP, DNASE1, HSP90AA1, ETS1, HFE, VCL, MLANA, COL4A5, ITGB8, CALM3, CCR5, CALM2, ATXN3, PIK3CA, CALM1, S1PR1, ANXA5, NOS2, PPIG, MUC5B,
NCAM1, PRNP, PROKR1, LCN2, COG2, CA3, PTN, CALCRL, MYH7, APLNR, CDC42, IFNA1, CTSB, TLR4, PROCR, JPH4, PDSS1, KRT7, BDKRB2, MAPT, CALD1, FOXO1, MMP3, SELPLG, PTPN11,
TBXAS1, TAGLN, SOD3, TGFBR2, PRRC2A, ITGB2, EFNA1, HBEGF, NID2, ZMIZ1, TBP, KNDC1, TACR1, KMT2A, ABCA1, DAO, AK7, CYP2C9, VPS11, PDE5A, MAEA, ZNF512, EDDM3B, VASH1, FRRS1L,
SYP, SERPINB6, PLA2G12A, EPHA2, PCLAF, AZU1, VASP, PSMC6, TREX1, HLA-DOB, COL4A1, SLC16A2, CMA1, PDCD5, LBR, CCN1, AMY2A, LST1, PARP1, CA5B, SLC38A2, AR, AFM, MIB1, KCNJ10,
GSN, NRP2, CRH, NPPC, DRC11, APOA2, ID1, MMP7, LAMA4, EPHB2, CLIC4, UTRN, PIGF, CCL21, ABCC5, CPA6, SIRT1, MSH6, FADS1, TES, CA14, GJA4, SDC1, BMP2, IGF2,
ALDH2, PTPRD, SLC75A1, TGFBR1, COMT, MBP, PROS1, PTGIS, TRPV4, SOX18, PDGFC, TYRL, TPT1, CXCR1, MAPK1, LGALS7, SH2B3, CHGA, ACER3, P2RY10, GH1, SLC22A6, SHH, MAPK14, ITGAV,
BDNF, CD163, BIRC5, NME2, KLKB1, TINAGL1, ENHO, APOH, XDH, MTSS1, ADRB2, PPBP, GLUL, DDAH1, CCL3, ACADS, RAMP2, ETV3, IDH1, ABCC2, IDH2, CD300LG, MAOA, ADA, AFP,
SAG, NDUFAB1, FES, AQP2, CD58, CDH15, BCAM, EPGN, ST8SIA2, PTOV1, BRCA2, GPANK1, ERVW-1, BGN, PNP, CD46, GDNF, FOS, CXCL10, S100A4, CASR, IFNA2, CLEC4M, DAND5, CYP2B6,
NME1-NME2, HSPG2, CA6, PPARA, LOX, ACE2, SLC23A2, TRIM25, PTEN, PDZK1IP1, IGFBP2, PARP14, TRIAP1, IGFBP7, FOXF1, CNMD, ENSA, CDH12, HEY1, PTPRC, SLC6A6, KLHL23, TNFRSF1A, CFL1, TNFRSF1B,
RBP7, SMUG1, PROK2, IL10, RHO, RPF2, TPM1, HLA-A, KLK12, CXCL5, GAST, TP63, COL15A1, LIPG, CHCHD10, LGALS3BP, HLA-DQA2, ABO, PKM, GGT2P, UGT1A1, FGF4, SMARCA2, NGFR, SCO2,
CERCAM, CLDN1, CTSD, HLA-DQA1, SAA1, SLCO1B1, PTPN12, CTSS, BACE1, HAND2, FABP4, CNOT8, ANGPTL6, MRPS7, EDN2, CDH2, TXN, USP35, PTAFR, CA8, CLDN7, CDK4, MXRA8, BGLAP, ILK,
OXT, ZCCHC7, AHR, BEST1, CD248, PTPRM, CFB, LRP4, ITGB4, ALDH1B1, RNASE4, GC, CXCL9, TRH, MT2A, KLK3, PRSS21, DMRTA1, TYR, LIG3, MAPK8, DES, VLDLR, CP, APOC3,
SFTPC, NCBP1, PXN, CST4, MUC1, MAOB, REEP5, ANXA2, SLC16A1, PPARGC1B, NR3C1, TMPRSS11D, SEMA3C, TAT, FBXO27, IFT74, PIK3R2, PCSK1N, RAP1A, CYP1B1, ST3GAL4, GHRH, ADAMTS1, C1QTNF5, SERPINB1,
LPO, AQP10, MMP25, OR2W3, BMP4, CEP70, SLC16A3, GATA4, CA13, SERPINA1, CENPL, CX3CR1, CADM1, EGR1, UBAP1, NKX2-1, ANGPTL4, RBP5, NUCLEOLIN, SMAGP, MIR210, ERBIN, MMP10, GJA5, C18orf54,
COPB1, ARAF, SKAP2, SRMS, FGF7, ME2, CCR2, HEXA, UGT2B4, RPE, ROBO4, NAAA, HAMP, MON1A, AADACL3, WNT5A, POLI, CA7, DNM1, RFXANK, TBXA2R, TGFB2, NPY1R, SERPINE2, TARP,
CA12, SMN2, UTS2, SCAND3, CSH1, TMEM245, ARSH, KRT14, CDH1, TNXB, PMP22, GALE, BMP7, SLC5A12, GSX1, CHAT, CARD17P, IFNB1, AP2M1, UNK, AVIL, PLPP3, P2RY2, CSF3, TSKU,
CLDN12, ADSL, PIH2, PHGDH, SRR, F7, IL2RA, DHFR, ATIC, A4GALT, GAPT, GRP, CSH2, FLNA, TYRO3, PTPN3, CYP1A2, DDC, LSS, MYL3, CCL5, ASPN, SMN1, FABP5, UGT1A6,
MSRA, EIF3M, STX1A, INF2, F2R, DSP, TINAG, MGP, FYN, DPM1, EHD3, TOP1, TERT, WNT1, MSRB2, LIPE, NPL, PTPRU, AMOTL1, FRMD3, APOD, SLC39A1, DLX2, CBY3, CAMK2D,
GAL, DBH, MANBA, LIMA1, EPHB1, GSR, PLN, RPL32, SLC11A2, SEMA3A, ALK, S100B, SMTN, IQGAP1, HAVCR1, YME1L1, ID3, ALOX5, CDSN, HCAR2, GLMN, AQP8, ARPP21, CD40, PON1,
ARHGEF12, IL1RN, TNPO3, ACTA2, B3GALNT1, CDK11A, PTPRJ, IGLV9-49, ALDH3A2, MMP8, CLU, SLC22A23, F10, PLA2G4A, FUT4, LCMT2, CFTR, DRD4, BMX, TALDO1, ESR2, AZIN1, PLSCR2, CCK, PARP15,
FBXO44, NR1I2, SNCA, PGA3, PGA4, MIPEP, C3orf18, SLC26A8, SHBG, DNTTIP2, ITGA5, ABCB4, PI3, PGR, B3GAT1, ADCYAP1, HSD3B1, LEPR, IL36B, PLA2G2F, IL4, GSTO1, SLC2A2, KLHL27, HCCAT5,
CEACAM1, EGLN3, FSTL1, NR1I3, COMP, AQP6, NFE2L2, PFDN2, H2AC20, TST, H2AC18, H2AC19, SLC46A1, EBP, ACCS, KLHL21, SLC29A2, APLN, NPTN, NDUFC2, APOBEC3A, ESRP1, COL8A1, SLC30A2, ELMO1,
SLC8A1, CLDN10, SLC16A7, APOBEC3B, ODC1, ANGPTL3, APOC2, POLR3B, PIGB, PARP9, AQP12A, CYP4F22, SLC26A7, CYREN, EHD1, M6PR, SLC3A2, SCPEP1, RPS2, CAV3, ITGB5, ROBO1, PIGR, TLE4, SLCO1B3,
COL8A2, CMKLR2, PDE2A, SLC7A6, SLC29A1, HCFC1, SERPINF1, SLC5A6, CYBRD1, STRA6, ZNF423, CLDN8, RRAS2, ADAMTS9, ADAM19

Set: capillary
A capillary tube; especially: any of the smallest blood vessels connecting arterioles with venules and forming networks throughout the body. (BRENDA Tissue and Enzyme Source Ontology, BTO_0002045)
